Organism: Candidozyma auris
Source: Gene Ontology annotations
Aspect: molecular function
Evidence codes: IEA electronic annotation

Genes annotated directly (2):
- B9J08_000933: enables, IEA
- B9J08_002888: enables, IEA

GO term: poly(A)-specific ribonuclease activity
Catalysis of the exonucleolytic cleavage of poly(A) to 5'-AMP.
Identifier: GO:0004535
Synonyms: poly(A)-specific RNase activity
Parent terms: is a 3'-5'-RNA exonuclease activity
